Organism: Macaca mulatta
Source: Gene Ontology annotations
Aspect: biological process
Evidence codes: IEA electronic annotation

Genes annotated directly: involved in, IEA (4):
SLC19A2 SLC19A3 SLC22A1 SLC22A2

Further genes annotated to more specific terms (2):
SLC25A19, SLC44A4

GO term: thiamine transmembrane transport
The process in which thiamine is transported across a membrane. Thiamine is vitamin B1, a water soluble vitamin present in fresh vegetables and meats, especially liver.
Identifier: GO:0071934
Synonyms: thiamin transmembrane transport; thiamine membrane transport; vitamin B1 transmembrane transport
Parent terms: is a thiamine transport; is a vitamin transmembrane transport; is a azole transmembrane transport; is a pyrimidine-containing compound transmembrane transport
Child terms with annotated genes: thiamine pyrophosphate transmembrane transport (2)
